GO term: NADPH-hemoprotein reductase activity
Species: Mus musculus
Database: Gene Ontology annotations
Description: Catalysis of the reaction: NADPH + H+ + n oxidized hemoprotein = NADP+ + n reduced hemoprotein.
Identifier: GO:0003958
Synonyms: NADPH-ferrihemoprotein reductase activity; NADPH:cytochrome c reductase activity; NADPH:cytochrome P450 reductase activity
Parent terms: is a oxidoreductase activity, acting on NAD(P)H, heme protein as acceptor
Aspect: molecular function
Evidence codes: IBA biological aspect of ancestor; IEA electronic annotation; ISO sequence orthology

Genes annotated directly (4):
- Mtrr (5-methyltetrahydrofolate-homocysteine methyltransferase reductase): enables, ISO
- Por (cytochrome p450 oxidoreductase): enables, IEA; IBA; ISO
- Ndor1 (NADPH dependent diflavin oxidoreductase 1): enables, IEA; ISO
- Cyb5r4 (cytochrome b5 reductase 4): enables, ISO
